# complement factor I deficiency

Organism: Homo sapiens
Source: Alliance of Genome Resources disease annotations
Evidence codes: IAGP association of genotype and phenotype

A complement deficiency that is characterized by recurrent pyogenic bacterial infections that is the result of complement component 3 deficiency.

Associated genes (1):
- CFI (complement factor I): implicated, IAGP

Identifier: DOID:0050419
Synonyms: C3G2; C3 glomerulopathy 2; C3 inactivator deficiency; CFID; complement component 3 inactivator deficiency
Parent terms: is a complement deficiency
